anterior segment dysgenesis 5
Drosophila melanogaster, Alliance of Genome Resources disease annotations

An anterior segment dysgenesis that has material basis in heterozygous mutation in the PAX6 gene on chromosome 11p13.

Identifier: DOID:0080610
Synonyms: anterior segment dysgenesis 5, multiple subtypes; anterior segment dysgenesis 5, multiple types; anterior segment dysgenesis 5, Peters anomaly subtype; ASGD5
Parent terms: is a anterior segment dysgenesis
Child terms with annotated genes: Peters anomaly (5)
Evidence codes: IEA electronic annotation

Associated genes (1):
- toy (twin of eyeless): implicated via orthology, IEA based on PAX6 (Hsa)

Further genes annotated to more specific terms (4):
Capr, CG9109, spo, spok
